GO term: plasma membrane raft distribution
Species: Rattus norvegicus
Database: Gene Ontology annotations
Description: The process that establishes the spatial arrangement of membrane rafts within a plasma membrane.
Identifier: GO:0044855
Parent terms: is a membrane raft distribution; is a plasma membrane raft localization
Aspect: biological process
Evidence codes: ISO sequence orthology

Genes annotated directly (1):
- Ptprc (protein tyrosine phosphatase, receptor type, C): involved in, ISO
